Organism: Homo sapiens
Source: Harmonizome
Disease-phosphosite associations curated from literature

TNNT2 (LVR; MI)
RYR2 (atrial fibrillation; A heart conduction disease that is characterized by uncoordinated electrical activity in the heart's upper chambers (the atria), which causes the heartbeat to become fast and irregular and has symptoms palpitations, weakness, fatigue, lightheadedness, dizziness, confusion, shortness of breath and chest pain. (Human Disease Ontology, DOID_0060224))
HSPB1 (atherosclerosis; A thickening and loss of elasticity of the walls of ARTERIES that occurs with formation of ATHEROSCLEROTIC PLAQUES within the ARTERIAL INTIMA. (Experimental Factor Ontology, EFO_0003914))
CCM2 (CCM)
PFN1 (MI)
CAPN3 (LGMD2A)
PTEN (PEL; Primary effusion lymphoma (PEL) is a large B-cell lymphoma located in the body cavities, characterized by pleural, peritoneal, and pericardial fluid lymphomatous effusions and that is always associated with human herpes virus-8 (HHV-8). (Orphanet Rare Disease Ontology, Orphanet_48686))
KIT (GIST; OMIM mapping confirmed by DO. [SN]. (Human Disease Ontology, DOID_9253))
DSP (ARVC; An intrinsic cardiomyopathy that is characterized by hypokinetic areas involving the free wall of the right ventricle, with fibrofatty replacement of the right ventricular myocardium, with associated arrhythmias originating in the right ventricle. (Human Disease Ontology, DOID_0050431))
CRYAB, TP53 (Down syndrome; A chromosomal disease that is characterized by flat-looking facial features and weak muscle tone (hypotonia) in infancy and is caused by trisomy of all or a critical portion of chromosome 21 and is associated with intellectual disability. (Human Disease Ontology, DOID_14250))
GFAP, MAP1A (FTLD)
RET (vesicoureteral reflux; A ureteral disease characterized by backward flow of urine from the urinary bladder into the ureter. (Human Disease Ontology, DOID_9620))
COP1, SMC1A (ataxia-telangiectasic cancer)
AKT1, KRT8 (rhabdomyosarcoma)
DES (myopathy; A muscular disease in which the muscle fibers do not function resulting in muscular weakness. (Experimental Factor Ontology, EFO_0004145))
AKT1 (liver cancer; A gastrointestinal system cancer that is located_in the liver. (Human Disease Ontology, DOID_3571))
CHEK2, MET, STAT3 (bladder cancer; An urinary system cancer that results_in malignant growth located_in the urinary bladder. (Human Disease Ontology, DOID_11054))
MTOR, RPS6 (adrenocortical carcinoma; An adrenal cortex cancer that forms in the outer layer of tissue of the adrenal gland and that has_material_basis_in abnormally proliferating cells derives_from epithelial cells. (Human Disease Ontology, DOID_3948))
PPP1R3C (Lafora disease; OMIM mapping confirmed by DO. [SN]. (Human Disease Ontology, DOID_3534))
TARDBP (FTLD; ALS)
SMAD2 (Marfan syndrome; OMIM mapping confirmed by DO. [SN]. (Human Disease Ontology, DOID_14323))
CTNNB1 (idiopathic pulmonary fibrosis; Chronic and progressive fibrosis of the lung parenchyma of unknown cause. (Experimental Factor Ontology, EFO_0000768))
FBXO4 (esophageal carcinoma; Tumors or cancer of the ESOPHAGUS. (Experimental Factor Ontology, EFO_0002916))
AKT1 (thymic carcinoma; A thymus cancer that derives_from epithelial cells. The tumor cells in a thymic carcinoma look very different from the normal cells of the thymus, grow more quickly, and have usually spread to other parts of the body when the cancer is found. (Human Disease Ontology, DOID_3284))
NRL, PRPF3 (retinitis pigmentosa; A retinal degeneration characterized by the gradual deterioration of the photoreceptors or the retinal pigment epithelium of the retina leading to progressive sight loss. (Human Disease Ontology, DOID_10584))
RAF1 (Noonan syndrome; OMIM mapping confirmed by DO. [SN]. (Human Disease Ontology, DOID_3490))
EGFR (esophageal cancer; A gastrointestinal system cancer that is located_in the esophagus. (Human Disease Ontology, DOID_5041))
GRIN2A (Status epilepticus; CSWSS)
ABL1, BRCA1, TP53, TP53BP1 (ataxia-telangiectasia; OMIM mapping confirmed by DO. [SN]. (Human Disease Ontology, DOID_12704))
MMP14, STAT3 (fibrosarcoma of soft tissue)

Collection: PhosphoSitePlus Phosphosite-Disease Associations
